Organism: Homo sapiens
Source: TFLink, small- and large-scale evidence (part 2 of 2)

Targets, continued:
SV2C, ALDH1B1, JCAD, ISG20L2, CLDN25, DEUP1, GMDS, PCP4L1, DDX51, HOXA5, MACROH2A2, APBB1, THAP5, RHOBTB1, FAM174B, DHRS9, CACNB3, GPR108, FZD6, TSPAN19, ZNF385B, CASP9, DAB2, VSX1, CDHR3,
SYTL1, TRPM1, P2RX2, NCBP1, ANKLE2, SLC17A2, NBEA, NAA20, CIZ1, HES4, SCARF2, HOXD3, RNF130, ACP7, PINK1, JPH1, LOXL1, CD8A, TSC22D1, LRRC7, REPIN1, CTNNB1, HEMK2, ARHGAP40, MAML2,
RBM43, PDK4, FN1, BARX1, RNF43, ITPKB, RHOD, LHX6, ODAD1, NKIRAS1, ZNF836, UNC79, MUC2, DYNLT1, HPCAL1, MAP6, EXOC8, BICDL2, CXXC5, TAC1, KLF14, P4HA2, STK4, CFAP410, TMPRSS13,
MECR, MMP28, ATP2B2, SMPD2, LPL, HUS1, TMA16, TLN2, SF3B5, INTS10, SNTG2, SYT1, TSPAN3, PRXL2A, YWHAZ, ENTPD1, ACTN2, MYCN, NDUFB7, TCF7L2, MTHFS, LCK, ARHGEF10, TRAJ47, ABHD12B,
IL1A, ZNF689, DCDC2C, GFI1, FYB1, KRABD3, TBC1D17, WNT16, MRGBP, ULBP2, GABRA4, MEIS3, TPM1, LAMB1, ARHGEF7, TDRD12, SCNN1B, CLU, CBX3, LRATD1, PTGFR, ADRB1, TTBK2, TTC23L, EML6,
CFAP298, CCDC187, BCL3, STRC, HCK, RGSL1, CELF4, EBF4, GLTP, GRIK5, ARHGAP22, SLC23A2, CHN1, ADARB1, PCDH9, RNF183, TRAPPC12, TMCO4, TUBE1, MARCHF9, GSPT2, MUC21, SNRPA, UNC80, ZBTB18,
PTGDR, WDR38, TMEM39A, SGMS2, FMC1, APBA2, KCNF1, SLC8A1, SLC7A9, DDX50, MRPL54, TGM6, MAD2L2, SRCIN1, FBP1, IGIP, IL1R2, GNAO1, CD180, PLPPR5, AMZ1, NUP205, GFRA1, PSD2, ZNF804B,
CDKN2C, ASMTL, ARHGAP27, JHY, NOP56, PEX39, BLVRB, PTPRF, GDF10, NELL2, ZDHHC2, ARMC12, COTL1, SEC24C, KRT77, PLA2G3, RPS6KA1, TKTL2, U2AF1L4, BAZ2A, LIN37, TUBB6, TEKT1, S100A10, TLCD5,
UBTD2, ASCL4, BDH1, CACNA1E, KCTD12, ADGRF1, FTCD, CHMP4A, PDLIM3, PCDH10, C1S, SLC40A1, TACC2, FAM120B, AIMP2, FAM184A, NR2F1, SHISA3, KCTD10, ZNF248, PCDH15, TAF3, TARS2, NECAB1, PABPN1,
PSMD6, PPIL3, ATOH7, CACNA1A, RBBP7, ITGA6, NPC1, CIMAP1B, STXBP3, KLF5, EPCIP, SHOX, SLFN13, ITGB4, SLC6A4, ARID3C, PHLDB1, ZGLP1, HOGA1, TSPAN9, LOC400499, PTPN6, PLSCR4, CSF1R, LAD1,
UBTF, CXCL16, OGFOD3, SFMBT2, PXDN, LRRC25, RAB15, NLRC5, ANKRD29, ESR1, NXPH4, BRINP2, ECH1, ACP1, OFCC1, TSC1, PRKD3, FREM3, PPP3CC, SLC39A3, IDI1, BCKDHB, PLCH1, SPIRE1, CLEC16A,
CCDC13, TMEM106C, VSTM2A, PHAX, DGKZ, BATF3, TBC1D8, GATAD2B, ENTREP1, TLX1, GSC2, MIB2, TRAJ46, NRN1, GMNC, SNN, SRRM3, SLC32A1, CASZ1, RGS22, POLR2K, BPI, TCEAL8, ITGA3, SEC61G,
RELN, PSMC3IP, ADGRG1, NTRK1, IQGAP3, PLEKHA6, PDE6G, DNAJB9, SLC6A15, MAGEA11, PRR16, CALHM3, PRR14, CHL1, TMEM186, EN1, GNL2, ZNF620, RPL12, HSPB6, FUT9, ADIG, NKX6-2, FAM184B, ATP1A4,
MRPS33, FHL1, RUNX2, PODN, AQP2, MT1F, PAX7, MCOLN3, RUNX3, TMEM275, STC1, ZKSCAN8, SLC44A5, ARHGEF28, NMNAT1, LRPPRC, RAI1, TCEAL7, FBLIM1, GTF3C3, PRDX2, ERC2, SNX31, LSP1, MFAP3,
CIROZ, ARPC1A, MAGED2, SKOR1, CIC, CCNA1, ZNF233, RAP1GDS1, TMOD1, RAET1L, GCGR, ARPIN-AP3S2, UQCC4, SPAG5, ARHGAP28, UBB, LYSMD2, GSC, BTN2A1, RPL37, RINL, RBP1, FNDC7, CHAC1, LGI3,
GIPR, TPD52, STAT2, EXOC7, CSF1, CPT1A, DCDC2, CPN1, LONRF1, ARFIP1, SLC39A13, IFI27L2, SHISA8, BARX2, ZEB1, FIGN, DHRS3, TAL1, TMEM125, DNAJC6, PTH, FASTKD4, DDX60L, CCDC182, KIAA0930,
DEDD2, PRKAG3, OSBPL1A, TOPORS, NDST3, TMEM176A, KCNA1, STAP2, RNF4, SMIM24, RERE, SPATA13, KIF19, CALD1, DYNC1H1, DENND11, DDX60, AXL, LRP3, FAM50A, CAMKMT, PDP1, PPA2, BECN2, ARHGAP45,
DSTYK, CD93, RBM48, TCP11, MT-ND4, AKAP7, FRAS1, NAA38, HSPA8, ZAN, EGR2, CFAP97D1, NTN4, LHX8, P2RX7, SLC6A3, DCHS1, LEMD1, RNF170, ANK1, KRTAP5-4, TRAJ20, CALHM6, ZNF45, UNC5C,
EIPR1, PTPRM, SLC2A5, DENND5A, GRIK3, SREBF1, COCH, CFAP74, GNPDA1, HOXD11, PLXNA2, UPRT, TYW5, SLC37A3, TSC22D3, C1QTNF1, ATP5F1EP2, NRDE2, NKAIN2, ADRA1A, ABRACL, TUBA8, PTGER3, LYSMD4, DUSP15,
GFI1B, PAX4, ORAI2, NHLRC4, VEZT, ENC1, PLD5, GATA2, RARS2, DRG2, GJD3, ADGRA1, IGLL1, ZEB2, ZFP36L1, SFTPA1, ATP10A, HDAC3, GPR45, EVI5, MAGI2, SYTL4, TRAJ31, P2RX1, SLC38A1,
SCG5, NKX3-2, UPK1A, FST, MAML3, ADNP2, MRC1, GRID2, GAD1, FIS1, GPR162, SP1, CLN6, PEX6, NKX2-3, EVI5L, KCNS3, LDLRAD4, SLURP1, SLC35B3, TMEM151B, SETD1A, TLL1, ARF3, ING1,
ATP1A3, ARHGAP24, ANKRD28, ETFBKMT, COA5, NEK11, PTBP1, CAPNS1, CCDC3, HDHD3, LRRC59, EBF1, DMRTB1, FOXF2, STRAP, HOXB4, CCDC186, GABBR1, RNF207, FBXO48, BTK, TMEM267, SERTAD1, EXOC3L1, TRAJ54,
CCDC137, EIF4E3, CPA4, TLCD3B, OCLN, HNRNPA1, DEFB135, UBE2H, RD3L, LAMC3, SAMD5, RPL38, SIKE1, ELOA3P, KCNG2, MYO5C, SPATS1, ADORA2B, RELCH, MASTL, PRKCZ, MDH1, YPEL4, C1QB, SFT2D1,
FRMPD2, PTEN, S100A11, ZNF827, MPV17, PPP1R1B, SYBU, C9orf78, SOX5, ETHE1, DNAH7, CLDN7, EFCC1, PABIR1, DPM3, KREMEN1, GADL1, MT-CO1, TBX2, LRRC45, GPC5, BLCAP, ADGRL3, HTR2C, FSAF1,
REC114, MYO7A, ASGR1, GTPBP10, ZNF23, GPR37L1, MPLKIP, PTH1R, MAB21L1, LMX1B, AP1M2, LGALS7, METTL23, TTYH2, SCUBE1, RPL7A, ADAMTS5, PIK3R1, F11R, CCDC14, MSX1, SVOPL, PARP12, CFAP221, CYS1,
PCSK5, FYN, CCDC40, RPS27L, CDC42BPA, NPTX2, LYRM4, DPPA5, VAV3, ALDH3A2, RAET1G, GTF2I, NMNAT3, NTM, STUM, BRD3, HOXB3, CUX2, OXER1, GAS2, MEIS1, TBX15, NANP, RARRES2, TCP10L,
FASTKD1, ZNFX1, TBR1, SRRM1, MNT, GNGT2, SEZ6L2, CDKL2, STK31, KLHL2, CBX6, TRIM26, DBX1, FGD4, COLEC12, PPM1F, ZNF346, TMEM41A, MARCHF1, RBP5, DOK1, COL4A2, MXI1, ADRA2A, REEP4,
ASB1, PDC, PRLHR, KLF7, PERM1, PRKCE, CMBL, GOLGA2, DDX4, MAPK11, IKBKE, DENR, RND2, LIFR, TTC39C, HACL1, IL36R, TSEN2, SCN8A, DLX6, IRF4, NFIL3, GAA, CCDC73, CCDC85B,
AFG1L, PLEKHG4B, PRR18, POU6F2, ZNF404, PROK1, SLC36A4, RPS24, SARS2, GLIPR2, ITPR1, FOS, DOCK6, PDE8A, REM2, PLD1, TIFA, DNAJB1, REEP6, CCAR2, GATM, SAMD4A, SCGN, HOXB2, CFAP47,
BRIX1, MYL4, HOXD9, RPS6KA2, NIN, RPL9, ZSWIM5, LIMS2, SLFN11, DDX52, OR10G7, NR4A2, ECRG4, AFAP1, SNX6, RHBDL3, FAM131B, ANO8, RBM44, CCDC87, CLTB, SYCP2L, WDPCP, PRR5L, FTSJ1,
EID2B, FGF5, TPCN1, S1PR1, SLC2A4, DNAH8, TLE4, ZNF585B, TRAJ59, CTXND1, NEK5, SPATA3, ATP13A2, PLEKHO1, SLC13A2, EIF4G3, SMAD7, DNAJC22, SLFN12, EPC2, HOXA7, NTNG1, MICAL3, TMC2, SETMAR,
ZNF284, MTA3, AFAP1L2, ERICH5, GABRB1, HNRNPA0, GPRC5B, XAGE5, CCDC188, CD109, GLB1L2, TFAP2D, ADAMTS17, CDO1, OSTM1, IL24, LRTM2, SAP30BP, TAB2, SEL1L3, PEG10, RBM47, SATB2, CA13, PHYHIPL,
SEMA5B, GJD4, NHLRC2, HTR1B, HARBI1, APBB1IP, AMN, SCD5, SLC5A6, TWIST1, LMX1A, SERTAD3, DRD4, KCNMB1, COMT, PPP1R14C, FBXO21, MAOA, ZNF664, AGAP3, NTSR2, PHKG2, SBK1, SEPTIN11, FNDC4,
CAMK2B, MKX, ATP4B, ANKRD44, PFN3, KIR3DX1, SLC8B1, DAPK3, NKX3-1, GPR101, HIRA, FABP7, ABCA4, CUL1, NKAIN1, MYOF, ANKRD26, IP6K3, ZCCHC2, KCTD19, SOBP, PNMA2, PPP1R13B, WNK2, FER1L5,
TMEM232, CHRNA2, GSTM5, MAEL, PDE4D, AS3MT, SOST, ESPN, COL4A5, CIDEC, EDIL3, SYPL2, PIK3AP1, TOMM7, CCDC33, SELENON, H4C1, MRPS17, GPBAR1, FXYD6, TGIF1, ARHGEF1, CYP7B1, STARD5, MME,
WASF2, DLK2, G3BP2, HOMER1, HOXB5, ATP7B, GPR19, CDH3, TXNRD2, ARF1, ANXA11, AHCYL1, FBRSL1, C10orf53, KCNS1, PKD1L3, WFDC12, GLB1L3, PIP4K2A, DOCK2, BCAR1, SEC14L5, SLC9A4, ZNF674, TACO1,
PDE3A, TBC1D10B, GRAMD1C, SSPOP, H3C1, TOP3B, STAG3, CFL2, CFAP58, POLR2A, ADCYAP1R1, LYPD5, FRA10AC1, SINHCAF, FOXE1, GPRIN2, KANTR, CAMK2N2, RALYL, CHST6, NR4A1, MED29, PPP2R2D, POC1B-GALNT4, CHRNA3,
NHLH2, SYTL2, ACSL1, NEMP1, TRPC3, ONECUT2, IRAG2, ANKRD24, IGKJ3, ANKUB1, CCDC66, C12orf56, FLOT1, PLAC9, RPAP2, GALNT10, SAA2, B3GAT2, PTGS2, CSMD3, WNT3A, DOCK3, B3GALNT1, RNF217, GRAMD1B,
DKK2, PTPRN, CALM3, SPOCK3, LGI4, SLC29A4, HNF4A, CPNE5, ACOT7, SHC2, SAFB2, NVL, CLN8, SGIP1, KLK4, EFCAB3, METTL15, TTC31, MPZL2, SFXN1, PLA2G1B, RAX, HELZ2, SLC1A2, TMEM252,
NME6, ZNF781, FAM47E, MYORG, SGK1, RARA, GAB1, TNFSF10, SH2D6, SCN4B, SESN2, AMPD1, TNN, ASB12, TMEM74B, KCNG1, GUK1, KHSRP, KRT222, MYOM2, BIN1, DES, BCL11A, LITAF, ALPK2,
RSPH6A, BCL2L11, TMEM117, BMERB1, DUSP29, EPB41L3, ZNF561, ATP1B1, HLA-DMA, TEKT3, NEURL3, MFAP5, DGCR8, DBF4B, KYAT1, LRRC14, TBXAS1, DKK3, ASTN1, SPTBN4, CCT6B, RRP15, TIMM13, LDHAL6A, PHLDA2,
HSPA12B, MEAK7, LHX1, NMRAL1, COXFA4L2, AGBL3, TCF23, CABLES1, AKR1B1, PRMT7, EML1, CDK4, TMEM132A, CCDC107, DDX42, DENND2A, C8orf89, SHD, PAPPA, CALM1, ZBP1, PBX1, ZNF540, MEGF11, PITPNM2,
TRAPPC3L, C16orf89, GPR25, PTPN21, CDK5RAP1, HTRA1, EXD2, ZNF283, ETNPPL, PDIA6, EFHB, C3orf86P, ZNF292, ISM1, ARHGAP26, SIAE, NFATC2, GPR161, WRN, JAM3, SFTA3, PIGQ, NME2, PHYHD1, RNF128,
ELAVL4, RGS16, KCNK2, PROP1, NABP1, RAB11FIP2, RUNDC3B, COPS7B, MAJIN, NID1, MT-ATP8, PPIF, RBBP8, PPP1R8, FAM107B, WIPF1, TNRC6C, P2RX6, GTPBP8, DRC7, LMO3, OR51D1, ASPHD2, MATN2, GAD2,
RTN4RL2, SLC6A20, NIPSNAP2, GOLM1, PAGE2, PCDHGB1, RGS12, MT-ND3, TMEM37, LHX9, ABLIM3, FGD6, HRH2, PRR15L, CYB5R2, SAMD8, THAP8, PTPRZ1, ERRFI1, SEMA3D, CLPSL2, ERCC8, BMP3, CYP27A1, TRABD2A,
UNC5B, NR5A2, MAN2A2, KCNIP2, CEP295NL, HOXC12, ZNF143, PKD2L1, MORF4L1, IL3, GNAS, NTNG2, LGR6, HOXC11, NAALAD2, SMAD9, MUC20, FAXC, PTPRE, DDX46, CACNA1S, CATSPERZ, CCT7, HMGCR, HCFC2,
TCF7, RAB3C, ERCC6, RASGRF1, VEPH1, PLLP, SAAL1, FBXO33, ALKAL1, BCDIN3D, CMPK2, GPNMB, NRG1, ZBTB4, KIF1B, CLPSL1, MMP25, SETD6, IFIH1, INVS, SCAPER, RBM19, HTR3C, HBP1, KLF4,
MAN1C1, ZMPSTE24, SULF2, HNRNPF, KRTAP10-8, EHBP1, SLC35A2, NDUFS7, ANKRD53, SBF2, ZFP30, GPR160, WHRN, PDZK1, OLFML2B, CCS, CHAT, DUSP18, SIDT1, ZBTB35, MED22, RAPGEF4, SERPINF1, WDCP, DQX1,
HOXD8, TSLIG3B, ZDHHC14, RAB37, TIMP2, SLC25A48, CHDH, GABBR2, LGALS8, RAB5C, NKX2-1, SPOCK1, ABI3, PCOLCE2, CREBZF, AZGP1, NPBWR2, AATF, RNF157, HAUS5, EVX2, STOX2, PAX2, EXT1, MDFIC,
ANKRD6, HAPLN1, PM20D2, BCAP29, ITGB7, CHST8, COL19A1, CEP112, STARD13, CDKL5, SLC4A10, CWH43, ACAT1, GATAD1, COX6B1, CD44, RASAL3, TMEM208, DLX4, CCN5, INMT, REP15, PEX11A, MPL, GARNL3,
DNAL1, EIF3E, GLB1L, PDE2A, COLQ, NGFR, SERPINE3, PPP1R9B, TMEM40, LHFPL4, TACC1, PCNX2, CMTM8, NRG4, FBXL9P, CSGALNACT1, GATA4, CLIP2, SUGCT, RBMS1, RASSF2, CLBA1, KAZN, TMEM171, RPL26L1,
HCRTR1, PALS2, GPR150, CXCL14, RIF1, KBTBD4, SPIC, GAB4, EXO5, FERMT2, ASMT, PKNOX2, PRDM7, ASAP1, C1orf21, TFIP11, PRPS2, GSG1L, TTC7A, EP400P1, KDM4F, FRZB, GPR137B, FBXL7, HLA-DMB,
PPP1R1A, MYT1, RUNX1, CDK18, GALNTL6, IDUA, SLC16A11, NWD1, IKBKG, ARHGEF33, PLD2, SLC6A5, PIANP, GBP5, APLP1, SPSB4, TRAJ52, SMO, NECAP2, BRI3, KLHL26, COG2, CNGA1, SCRN1, ZIC2,
AK7, RNF14, COMMD1, ASIC1, ATL1, SIN3A, ARHGAP21, CRACDL, OSBPL6, KLHDC1, SPTBN1, MRPS22, SEC16A, PTRHD1, VPS53, DOP1B, RAB44, SIX6, CRHR2, TSSK2, TANC1, RIT1, PLA2G7, BMP1, NFYA,
C3orf22, BHMT, SEPHS1, EFCAB7, CRCT1, PNPLA8, BMP8A, TM2D3, RBKS, SKP1, TGFB1I1, KCNK13, CABP1, FOXC2, KCNK4, SLC4A8, ZFP82, NCALD, TRIM36, TRHDE, TLX3, KIAA0586, SNAI2, H2BC11, SSB,
PRELID2, TNFRSF25, VWA2, F11, RPL7, WNT1, WNK3, CXCR3, MYRIP, FADS6, SHKBP1, CLMB, U2SURP, GPR148, PPCS, MRPS27, CMTM7, TINCR, RAD9A, FJX1, TAX1BP1, GPATCH11, NFIA, DLL4, CIMAP3,
NECTIN3, CRYL1, POU3F2, GCM2, LRRTM1, HESX1, PSMD7, DSC3, FOSB, SNED1, RIPPLY2, ZNF704, CRISP1, CDC45, PIK3CD, PLPP4, SLC5A10, OSBP2, DENND2B, MAP4K5, ATP5ME, ASXL1, PGM3, RANBP17, ABHD1,
SHQ1, NUGGC, BCO1, CHODL, RPL23, SLC1A3, DLG1, SH3D19, ASCC1, SERPINE2, VAMP3, AZIN1, NMRK2, NDUFAF8, PLEKHA7, PGM5, LRP1B, PDXK, SMIM15, GJD2, ARHGEF3, NUP214, NPHS2, IFI30, LPIN1,
STX11, CNNM1, WBP1, CHIT1, TBC1D16, ZHX2, FBXO17, GNAL, CNTNAP2, SHCBP1L, TBX20, RAPH1, ANAPC7, CALHM1, FBXO16, KAZALD1, CBX7, SCYGR4, DGKI, RBPJ, MYO5A, SHH, KCNH8, UTS2B, BOLA1,
MDM4, RNASEL, CYP26A1, ELN, PRDM5, MIR1915HG, THSD7A, PDLIM1, ZNF423, SLIT2, GRK4, DPPA2, C2orf72, CALM2, ABCC12, C2CD4D, PHLDA3, CLTCL1, MYCL, TIPARP, IGFL4, MICU3, HTR7, PYGM, CBR3,
SORCS3, AJAP1, PPL, CPSF2, SCIN, BUD23, PEBP4, PAQR9, GLIS1, IGLV2-33, EDEM3, ITGB2, FBXO3, CHRNA4, ZNF383, RNF212, SNCB, CFTR, SLC2A8, CRISPLD2, POLR3GL, ANAPC16, USE1, SLC30A4, WEE2,
HS6ST3, LRRC74B, PITX1, MCTP1, B2M, LMO1, MZT2A, COL4A6, C1orf226, SYT2, NKX2-2, CFAP43, TNFRSF11A, PAX9, SLC13A4, ATP5MK, HLF, PRDM12, SHROOM3, SLC24A4, CCKAR, GRIN2C, FOXG1, GABRA1, CCDC110,
ETV5, RANBP1, IARS1, DELE1, SLC45A1, FARS2, ACTG1, PHF2, ACR, IGSF9, GJB6, SMIM5, AIF1L, LRCH1, CEMIP2, ARX, MAD1L1, MT1HL1, NDST1, PCDH8, WNT7B, HOXC6, DKK1, TMEM14B, PREPL,
PPP1CC, KRTAP10-7, TMEM130, MYC, STRA6, SFRP1, ESX1, NKAIN3, NRXN2, DDC, RPH3AL, MYOG, RASL11B, TGIF2, FIG4, UPF1, DKK4, KCNQ2, SLC30A3, GMPR2, DST, NR3C2, RCOR1, DACT1, PITRM1,
SUPT16H, UTP15, SLC41A2, TUBB2B, DENND5B, CP, UCK2, IKZF3, NEURL1B, ZCCHC24, FIP1L1, RBP4, LAMA3, PACSIN2, HLA-DPA1, DMTN, HIGD2B, DGUOK, THBD, HTR1A, SMARCD3, ABR, ENTREP2, DCLRE1A, POLDIP3,
ZSWIM6, ZNF142, LASP1, SDAD1, GUCY2D, PAQR3, CERS6, GFRA4, TBX5, EPAS1, PLEKHG3, ADCY1, MRPL30, CBX4, VDR, KCTD1, NUDT17, PPP1R2, SLC26A8, ULK2, MTERF1, LRRC4, PLCD4, TNFAIP1, EIF2AK2,
CRIP2, APLNR, HNRNPL, PEX5L, ZMYND12, PXDC1, FIGNL2, CSMD2, IGLV2-14, PI16, SYNPO2, GASK1A, DNAI4, TDRD9, RTL8B, CKAP5, FZD7, GTPBP4, MT1G, MUC1, MECOM, VGLL4, ISL2, OCM2, CCNYL1,
SMIM10L2B, PNOC, SAMD4B, CRACR2B, UNC119, ST6GALNAC6, FBN2, C14orf132, FOXP2, C14orf39, AKT2, ADPRH, NIPAL4, PADI2, MYBBP1A, MIDEAS, GLI1, DLG3, MAPK4, MT1M, VRK3, TLR4, STX16, SERINC2, ZMAT5,
SHE, CNTNAP5, ERP29, PLD4, PIWIL2, POP4, CCDC159, GAS2L2, PGR, PLEKHG6, VSIG10, RASSF5, SVIP, ZCCHC13, ITGA1, MT1X, SRA1, FOXD4L4, DUSP4, CFAP57, ZMYND11, NBL1, FRMD5, APLF, GALNT16,
MGST3, PJA2, C11orf98, BACE1, SNRNP40, ACSL6, ROBO2, IRF5, HBM, PARP3, CASR, ITGB3, HOXC13, BAMBI, ADAT2, GRHL3, NEK3, GPRC5A, DYNC1I1, EDRF1, TRIM11, EVX1, FCN3, PEAK3, DMAP1,
ABCC9, TANGO6, S100B, KAT2A, MAN1A1, ST14, PYGO1, CRYBG1, DCBLD1, CDCA7L, SYT17, MTRFR, ALDH3B2, EMX1, TJP1, TRNP1, USP5, GRK2, CAMTA2, SCHIP1, RPS28, PNMA8C, BCL6, GINS2, MMD,
PEX11G, MRGPRD, ASB5, SP9, CETP, CYP26B1, ABTB3, PCDHAC2, PHB1, CHGB, MYBL1, PMS2, LRRCC1, CNFN, PJA1, ARL6IP1, LRRC2, CUL7, FOXD1, CTNNBIP1, C6orf52, PITPNC1, DOCK1, HERC6, ATF3,
TPRX1, USP13, MLPH, TESC, RPRML, CA4, DMKN, MAG, SELENOI, LRRIQ4, SHC1, TSPYL6, MOG, MYOD1, RO60, FLI1, ZNF385D, PRTG, ITPKA, TFF3, HEATR5A, GATA3, IL13, PRSS41, ZNF536,
FOSL2, PRPSAP1, ATP6V1C2, SLC22A16, HPN, RD3, UMODL1, MAMDC2, TRAJ34, ZBTB21, PIK3C2B, PRDM13, CDCA7, SATB1, DGKH, ANKS1B, LHX4, SPATA32, MT-ND6, PAK1, FGF9, ARHGAP10, VPREB1, CNPY2, PLPP1,
NUMBL, HAMP, MET, NXN, FGD5, SASH1, CHURC1, ECE1, RCAN3, MIR9-1HG, TP53I11, PLK2, DUSP7, TSPAN8, TLCD1, WDR36, LUC7L3, MBLAC1, TSPAN15, PPIC, RPS7, DCAF5, MRPL12, ACOT12, RADX,
CEP78, SMIM10L2A, FEM1B, ADAMTS9, MRTFA, MAN2B1

Transcription factor: CBX2 (chromobox 2)
